Disease: orotic aciduria
Species: Danio rerio
Database: Alliance of Genome Resources disease annotations
Description: A pyrimidine metabolic disorder that is characterized by an excessive secretion of orotic acid in urine.
Identifier: DOID:0050833
Synonyms: hereditary orotic aciduria; hereditary orotic aciduria, type 1; OPRT AND ODC DEFICIENCY; Orotate phosphoribosyltransferase and omp decarboxylase deficiency; OROTATE PHOSPHORIBOSYLTRANSFERASE AND OROTIDYLIC DECARBOXYLASE DEFICIENCY; Oroticaciduria 1
Parent terms: is a pyrimidine metabolic disorder; is a purine-pyrimidine metabolic disorder
Evidence codes: IEA electronic annotation

Associated genes (2):
- cad (carbamoyl-phosphate synthetase 2, aspartate transcarbamylase, and dihydroorotase): implicated via orthology, IEA based on pyr-1 (Cel)
- umps (uridine monophosphate synthetase): implicated via orthology, IEA based on UMPS (Hsa)
